GO term: Ndc80 complex
Species: Canis lupus familiaris
Database: Gene Ontology annotations
Description: An essential outer kinetochore complex involved in the attachment of microtubule ends to the chromosomes during mitosis.
Identifier: GO:0031262
Synonyms: Nuf2-Ndc80 complex
Parent terms: is a protein-containing complex; part of outer kinetochore
Aspect: cellular component
Evidence codes: IBA biological aspect of ancestor; IEA electronic annotation

Genes annotated directly (4):
- SPC24 (SPC24 component of NDC80 kinetochore complex): part of, IEA
- NUF2 (NUF2 component of NDC80 kinetochore complex): part of, IEA; IBA
- NDC80 (NDC80 kinetochore complex component): part of, IEA; IBA
- SPC25 (SPC25 component of NDC80 kinetochore complex): part of, IEA; IBA
